Organism: Sus scrofa
Source: Gene Ontology annotations
Aspect: biological process
Evidence codes: IBA biological aspect of ancestor; IEA electronic annotation

Genes annotated directly (1):
- BPIFA1 (BPI fold containing family A member 1): involved in, IBA; IEA

GO term: immune response in nasopharyngeal-associated lymphoid tissue
An immune response taking place in the nasopharyngeal-associated lymphoid tissue (NALT). NALT includes the tonsils and adenoids.
Identifier: GO:0002395
Synonyms: immune response in NALT
Parent terms: is a immune response in gut-associated lymphoid tissue
